Organism: Mus musculus
Source: Gene Ontology annotations
Aspect: biological process
Evidence codes: IEA electronic annotation; IGI genetic interaction; IMP mutant phenotype; ISO sequence orthology; ISS sequence or structural similarity

Genes annotated directly (13):
- Pnpt1 (polyribonucleotide nucleotidyltransferase 1): involved in, ISS; IEA; ISO
- Nek4 (NIMA (never in mitosis gene a)-related expressed kinase 4): involved in, ISS; ISO
- Trp53 (transformation related protein 53): acts upstream of or within, IGI with Prmt6 PMID:22904064
- Bmal1 (basic helix-loop-helix ARNT like 1): involved in, IMP PMID:22101268
- Abl1 (Abl proto-oncogene 1, non-receptor tyrosine kinase): acts upstream of or within, IGI with Bmpr1a PMID:22729085
- Icmt (isoprenylcysteine carboxyl methyltransferase): acts upstream of or within, IGI with Zmpste24 PMID:23686339
- Nuak1 (NUAK family, SNF1-like kinase, 1): involved in, ISS; IEA; ISO
- Zmpste24 (zinc metallopeptidase, STE24): acts upstream of or within, IMP PMID:16079796; IMP PMID:21746928; IGI with Icmt PMID:23686339
- Zfp277 (zinc finger protein 277): acts upstream of or within, IMP PMID:20808772
- Suv39h1 (suppressor of variegation 3-9 1): acts upstream of or within, IMP PMID:23695662
- Rsl1d1 (ribosomal L1 domain containing 1): involved in, ISS; IEA; ISO
- Vash1 (vasohibin 1): acts upstream of or within, ISO PMID:23056314
- Bmpr1a (bone morphogenetic protein receptor, type 1A): acts upstream of or within, IGI with Abl1 (regulates cellular senescence) PMID:22729085

Further genes annotated to more specific terms (37):
Twist1, Slc6a6, Hmga2, Nampt, Ybx1, Ypel3, Bcl2l12, Fzr1, Mif, Zkscan3, Tert, B2m, Gch1, Mtor, Pten, Kras, Fbxo5, Ilk, Trp63, Abi3, Sirt1, Bcl6, Sirt6, Eef1e1, Prkdc,
Morc3, Ang, Akt3, Pawr, Rbl1, Cdk6, Terf2, Tbx2, Cgas, Arg2, Wnt1, Plk2

GO term: regulation of cellular senescence
Any process that modulates the frequency, rate or extent of cellular senescence.
Identifier: GO:2000772
Parent terms: is a regulation of cellular process
Regulates: regulates cellular senescence
Child terms with annotated genes: negative regulation of cellular senescence (27); positive regulation of cellular senescence (14)
